NOP56 (Saccharomyces cerevisiae): relations recorded in curated interaction databases

NOP56 interacts with AAC1 (IntAct/BioGRID) [PMID 16554755]; BMS1 (IntAct) [PMID 16429126]; DSN1 (BioGRID) [PMID 21107429]; EMG1 (IntAct) [PMID 16429126]; ESF1 (IntAct) [PMID 14690591, 16429126]; GBP2 (IntAct) [PMID 16429126]; IMD2 (IntAct) [PMID 16429126]; IMD3 (IntAct/BioGRID) [PMID 16554755]; IMP3 (IntAct) [PMID 16429126]; IMP4 (IntAct) [PMID 16429126]; KRI1 (IntAct/BioGRID) [PMID 16429126, 16554755]; KRR1 (IntAct/BioGRID) [PMID 11805826, 12150911, 16429126]; LRP1 (BioGRID) [PMID 21135092]; LSM1 (BioGRID) [PMID 23222640]; LTV1 (IntAct) [PMID 16429126]; MPP6 (BioGRID) [PMID 18591258]; NAF1 (BioGRID) [PMID 15798213]; NOB1 (IntAct) [PMID 16429126]; NOC4 (IntAct/BioGRID) [PMID 16429126, 29361028]; NOP14 (IntAct) [PMID 16429126]; NOP2 (IntAct/BioGRID) [PMID 11805837, 16554755]; NOP58 (IntAct/BioGRID) [PMID 9372940, 12068309, 12150911, 12215523, 14759368, 16429126 and 5 more]; NOP9 (IntAct/BioGRID) [PMID 16554755, 17956976]; NPR3 (IntAct) [PMID 25073740]; ORC1 (BioGRID) [PMID 20595233].
NOP56 interacts with PCF11 (IntAct) [PMID 14690591]; PNO1 (IntAct) [PMID 16429126]; PWP2 (IntAct/BioGRID) [PMID 11805826, 12150911, 16429126]; RAD50 (IntAct/BioGRID) [PMID 16554755]; RCL1 (IntAct) [PMID 16429126]; RPF2 (IntAct/BioGRID) [PMID 21926967, 23788678]; RPL27A (IntAct) [PMID 16429126]; RPL30 (IntAct) [PMID 16429126]; RPL36A (IntAct) [PMID 16429126]; RPS13 (IntAct) [PMID 16429126]; RPS17A (IntAct) [PMID 16429126]; RPS17B (IntAct) [PMID 16429126]; RPS3 (IntAct) [PMID 16429126]; RPS5 (IntAct) [PMID 16429126]; RRP12 (IntAct) [PMID 16429126]; RRP15 (BioGRID) [PMID 15769876]; RRP8 (IntAct) [PMID 16429126]; RRP9 (IntAct/BioGRID) [PMID 12150911, 16429126]; SEN1 (IntAct) [PMID 18342605]; SNU13 (IntAct/BioGRID) [PMID 12215523, 15670595, 16554755, 18268103, 18268104, 29054886]; SSA1 (IntAct/BioGRID) [PMID 23217712, 26217697]; TIF1 (IntAct) [PMID 16429126]; TOM1 (BioGRID) [PMID 27552055]; TOP2 (IntAct/BioGRID) [PMID 11805837]; TSR1 (IntAct) [PMID 16429126].
NOP56 interacts with URB1 (BioGRID) [PMID 15226434]; UTP15 (IntAct) [PMID 16429126]; UTP18 (IntAct/BioGRID) [PMID 11805837, 16429126]; UTP20 (IntAct) [PMID 16429126]; UTP4 (IntAct) [PMID 16429126]; UTP6 (IntAct) [PMID 16429126].
NOP56 is affected by C/D box small nucleolar RNAs (IntAct) [PMID 12007400, 14681455]; S-adenosyl-L-methioninate (IntAct) [PMID 12007400, 14681455].
NOP56 is in a complex with NOP58 (IntAct) [PMID 12007400, 14681455]; SNU13 (IntAct) [PMID 12007400, 14681455].